Organism: Homo sapiens
Source: LncTarD

Positively regulated targets (1):
- PI4P: Hepatitis C, HCV replication(+); PMID 26328522

Regulator (lncRNA or gene): RN7SK (RNA component of 7SK nuclear ribonucleoprotein)
